RAPH1
Homo sapiens, miEAA, NPInter mature

microRNAs (14):
hsa-miR-515-3p, hsa-miR-380-3p, hsa-miR-324-3p, hsa-miR-185-3p, hsa-miR-708-3p, hsa-miR-502-3p, hsa-miR-767-3p, hsa-miR-501-3p, hsa-miR-519e-3p, hsa-miR-335-3p, hsa-miR-186-3p, hsa-miR-323b-3p, hsa-miR-516b-3p, hsa-miR-454-3p
